Organism: Xenopus laevis
Source: Alliance of Genome Resources disease annotations
Evidence codes: IEA electronic annotation

Associated genes (2):
- tlr2.L (toll like receptor 2 L homeolog): marker via orthology, IEA based on TLR2 (Hsa)
- tlr2.S (toll like receptor 2 S homeolog): marker via orthology, IEA based on TLR2 (Hsa)

Further genes annotated to more specific terms (1):
rfc1.L

Disease: gastroesophageal reflux disease
Retrograde flow of gastric juice (GASTRIC ACID) and/or duodenal contents (BILE ACIDS; PANCREATIC JUICE) into the distal ESOPHAGUS, commonly due to incompetence of the LOWER ESOPHAGEAL SPHINCTER.
Identifier: DOID:8534
Synonyms: acid reflux; Esophageal Reflux; gastresophageal reflux; Gastric Acid Reflux; Gastric Acid Reflux Disease; Gastro Esophageal Reflux
Parent terms: is a dyskinesia of esophagus
Child terms with annotated genes: cerebellar ataxia, neuropathy, and vestibular areflexia syndrome (1)
